Postaxial foot polydactyly
Homo sapiens, Human Phenotype Ontology gene annotations

Polydactyly of the foot most commonly refers to the presence of six toes on one foot. Postaxial polydactyly affects the lateral ray and the duplication may range from a well-formed articulated digit to a rudimentary digit.

Identifier: HP:0001830
Synonyms: Extra toe attached near the little toe; Polydactyly affecting the 5th toe; Postaxial polydactyly of feet; Postaxial polydactyly of foot; Posterior polydactyly of foot
Parent terms: is a Foot polydactyly; is a Abnormal fifth toe morphology; is a Postaxial polydactyly
Child terms with annotated genes: Postaxial polysyndactyly of foot (2)

Genes with this phenotype in their diseases (73):
- ARL6 (ARF like GTPase 6): Bardet-Biedl syndrome 1 (OMIM:209900, 1/1)
- B9D1 (B9 domain containing 1): Meckel syndrome (ORPHA:564, very frequent)
- B9D2 (B9 domain containing 2): Meckel syndrome (ORPHA:564, very frequent); Meckel syndrome, type 10 (OMIM:614175, 1/1)
- BBS1 (Bardet-Biedl syndrome 1): Bardet-Biedl syndrome 1 (OMIM:209900, 1/1)
- BBS12 (Bardet-Biedl syndrome 12): Bardet-Biedl syndrome 12 (OMIM:615989, 1/2)
- BBS2 (Bardet-Biedl syndrome 2): Bardet-Biedl syndrome 2 (OMIM:615981, 13/14)
- BBS9 (Bardet-Biedl syndrome 9): Bardet-Biedl syndrome 9 (OMIM:615986, 1/1)
- BMP4 (bone morphogenetic protein 4): Microphthalmia with brain and digit anomalies (ORPHA:139471, occasional)
- C2CD3 (C2 domain containing 3 centriole elongation regulator): Orofaciodigital syndrome type 14 (ORPHA:434179, frequent)
- CC2D2A (coiled-coil and C2 domain containing 2A): Meckel syndrome 6 (OMIM:612284, 10/10); Meckel syndrome (ORPHA:564, very frequent)
- CCDC28B (coiled-coil domain containing 28B): Bardet-Biedl syndrome 1 (OMIM:209900, 1/1)
- CD96 (CD96 molecule): C syndrome (OMIM:211750)
- CEP120 (centrosomal protein 120): Jeune syndrome (ORPHA:474, occasional)
- CEP290 (centrosomal protein 290): Meckel syndrome (ORPHA:564, very frequent)
- CIBAR1 (CBY1 interacting BAR domain containing 1): polydactyly, postaxial, type A9 (OMIM:618219, 1/3)
- CSPP1 (centrosome and spindle pole associated protein 1): Meckel syndrome (ORPHA:564, very frequent)
- DDX59 (DEAD-box helicase 59): Orofaciodigital syndrome type 5 (ORPHA:2919, very frequent); orofaciodigital syndrome V (OMIM:174300)
- DHCR7 (7-dehydrocholesterol reductase): Smith-Lemli-Opitz syndrome (ORPHA:818, frequent); Smith-Lemli-Opitz syndrome (OMIM:270400)
- DYNC2H1 (dynein cytoplasmic 2 heavy chain 1): Jeune syndrome (ORPHA:474, occasional)
- DYNC2I1 (dynein 2 intermediate chain 1): Jeune syndrome (ORPHA:474, occasional)
- DYNC2I2 (dynein 2 intermediate chain 2): Jeune syndrome (ORPHA:474, occasional)
- DYNC2LI1 (dynein cytoplasmic 2 light intermediate chain 1): Jeune syndrome (ORPHA:474, occasional)
- DYNLT2B (dynein light chain Tctex-type 2B): short-rib thoracic dysplasia 17 with or without polydactyly (OMIM:617405, 4/7)
- EVC (EvC ciliary complex subunit 1): acrofacial dysostosis, Weyers type (OMIM:193530); Ellis-van Creveld syndrome (OMIM:225500)
- EVC2 (EvC ciliary complex subunit 2): acrofacial dysostosis, Weyers type (OMIM:193530); Ellis-van Creveld syndrome (OMIM:225500)
- EXTL3 (exostosin like glycosyltransferase 3): Skeletal dysplasia-T-cell immunodeficiency-developmental delay syndrome (ORPHA:508533, occasional)
- GeneID:105804841: polydactyly of a triphalangeal thumb (OMIM:174500, frequent)
- GLI2 (GLI family zinc finger 2): postaxial polydactyly-anterior pituitary anomalies-facial dysmorphism syndrome (OMIM:615849, 1/1)
- GLI3 (GLI family zinc finger 3): Greig cephalopolysyndactyly syndrome (OMIM:175700, 11/51); Greig cephalopolysyndactyly syndrome (ORPHA:380, occasional); polydactyly, postaxial, type A1 (OMIM:174200, 11/11); 1 more
- HOXD13 (homeobox D13): synpolydactyly type 1 (OMIM:186000)
- IFT140 (intraflagellar transport 140): Jeune syndrome (ORPHA:474, occasional)
- IFT172 (intraflagellar transport 172): Jeune syndrome (ORPHA:474, occasional)
- IFT27 (intraflagellar transport 27): Bardet-Biedl syndrome 19 (OMIM:615996, 1/1)
- IFT74 (intraflagellar transport 74): Bardet-Biedl syndrome 22 (OMIM:617119, 1/1)
- IFT80 (intraflagellar transport 80): Jeune syndrome (ORPHA:474, occasional)
- INPP5E (inositol polyphosphate-5-phosphatase E): Joubert syndrome 1 (OMIM:213300, occasional)
- IQCE (IQ motif containing E): polydactyly, postaxial, type a7 (OMIM:617642, 4/4)
- KDM2B (lysine demethylase 2B): neurodevelopmental disorder with congenital cardiac defects and variable renal and ocular abnormalities (OMIM:621474, 1/1)
- KIAA0753 (KIAA0753): Jeune syndrome (ORPHA:474, occasional)
- KIAA0825 (KIAA0825): polydactyly, postaxial, type a10 (OMIM:618498)
- KIF7 (kinesin family member 7): acrocallosal syndrome (OMIM:200990, very frequent); hydrolethalus syndrome 2 (OMIM:614120, 2/4)
- LBR (lamin B receptor): Greenberg dysplasia (OMIM:215140, 1/4)
- LZTFL1 (leucine zipper transcription factor like 1): Bardet-Biedl syndrome 17 (OMIM:615994, 2/2)
- MAX (MYC associated transcriptional regulator X): polydactyly-macrocephaly syndrome (OMIM:620712, 3/3)
- MKKS (MKKS centrosomal shuttling protein): McKusick-Kaufman syndrome (ORPHA:2473, occasional)
- MKS1 (MKS transition zone complex subunit 1): Meckel syndrome (ORPHA:564, very frequent); Meckel syndrome, type 1 (OMIM:249000, 5/5)
- NEK1 (NIMA related kinase 1): orofaciodigital syndrome II (OMIM:252100, frequent)
- NPHP3 (nephrocystin 3): Meckel syndrome 7 (OMIM:267010, 1/7)
- OFD1 (OFD1 centriole and centriolar satellite protein): Joubert syndrome 10 (OMIM:300804, 6/9)
- OTUD5 (OTU deubiquitinase 5): multiple congenital anomalies-neurodevelopmental syndrome, X-linked (OMIM:301056, 4/10)
- PDE6D (phosphodiesterase 6D): Joubert syndrome 22 (OMIM:615665, 11/11)
- PLAA (phospholipase A2 activating protein): PLAA-associated neurodevelopmental disorder (ORPHA:521426, frequent)
- PRKACB (protein kinase cAMP-activated catalytic subunit beta): cardioacrofacial dysplasia 2 (OMIM:619143, 3/4)
- RAB34 (RAB34, member RAS oncogene family): orofaciodigital syndrome 20 (OMIM:620718, 2/5)
- RPGRIP1 (RPGR interacting protein 1): Meckel syndrome (ORPHA:564, very frequent)
- RPGRIP1L (RPGRIP1 like): Meckel syndrome, type 5 (OMIM:611561, 1/3); Meckel syndrome (ORPHA:564, very frequent)
- SC5D (sterol-C5-desaturase): Lathosterolosis (ORPHA:46059, very frequent); lathosterolosis (OMIM:607330, 2/3)
- SCNM1 (sodium channel modifier 1): orofaciodigital syndrome 19 (OMIM:620107, 4/4)
- SMO (smoothened, frizzled class receptor): congenital hypothalamic hamartoma syndrome (OMIM:241800, 2/2)
- SMOC1 (SPARC related modular calcium binding 1): microphthalmia with limb anomalies (OMIM:206920); Microphthalmia with limb anomalies (ORPHA:1106, occasional)
- SUFU (SUFU negative regulator of hedgehog signaling): Joubert syndrome 32 (OMIM:617757, 2/4)
- TCTN1 (tectonic family member 1): Meckel syndrome (ORPHA:564, very frequent)
- TCTN2 (tectonic family member 2): Joubert syndrome 24 (OMIM:616654, 1/1); Meckel syndrome (ORPHA:564, very frequent)
- TCTN3 (tectonic family member 3): Meckel syndrome (ORPHA:564, very frequent)
- TMEM107 (transmembrane protein 107): Meckel syndrome (ORPHA:564, very frequent); orofaciodigital syndrome 16 (OMIM:617563, 1/1)
- TMEM216 (transmembrane protein 216): Joubert syndrome 2 (OMIM:608091, 3/13); Meckel syndrome (ORPHA:564, very frequent)
- TMEM231 (transmembrane protein 231): Meckel syndrome (ORPHA:564, very frequent)
- TMEM237 (transmembrane protein 237): Meckel syndrome (ORPHA:564, very frequent)
- TMEM67 (transmembrane protein 67): Meckel syndrome, type 3 (OMIM:607361, 1/12); Meckel syndrome (ORPHA:564, very frequent)
- TTC21B (tetratricopeptide repeat domain 21B): Jeune syndrome (ORPHA:474, occasional)
- TXNDC15 (thioredoxin domain containing 15): meckel syndrome 14 (OMIM:619879, 1/1); Meckel syndrome (ORPHA:564, very frequent)
- WDR19 (WD repeat domain 19): Jeune syndrome (ORPHA:474, occasional)
- ZNF141 (zinc finger protein 141): polydactyly, postaxial, type A6 (OMIM:615226, 4/4)
